Organism: Caenorhabditis elegans
Source: Gene Ontology annotations
Aspect: biological process
Evidence codes: IBA biological aspect of ancestor

Genes annotated directly (2):
- kbrl-1 (NF-kappa-B inhibitor-interacting Ras-like protein): involved in, IBA
- hgap-2 (Ral GTPase-activating protein subunit alpha/beta N-terminal domain-containing protein;Rap-GAP domain-containing protein): involved in, IBA

GO term: Ral protein signal transduction
An intracellular signaling cassette in which a small monomeric GTPase of the RaI subfamily relays a signal.
Identifier: GO:0032484
Parent terms: is a small GTPase-mediated signal transduction
